microRNA set: C9orf85
Species: Homo sapiens
Database: miEAA, miRTarBase mature

microRNAs (1):
hsa-miR-124-3p
